Keratoconjunctivitis sicca
Homo sapiens, Human Phenotype Ontology gene annotations

Dryness of the eye related to deficiency of the tear film components (aqueous, mucin, or lipid), lid surface abnormalities, or epithelial abnormalities. Keratoconjunctivitis sicca often results in a scratchy or sandy sensation (foreign body sensation) in the eyes, and may also be associated with itching, inability to produce tears, photosensitivity, redness, pain, and difficulty in moving the eyelids.

Identifier: HP:0001097
Synonyms: Dry eyes; Keratitis sicca; Xerophthalmia
Parent terms: is a Keratoconjunctivitis

Genes with this phenotype in their diseases (59):
- PTCRA (pre T cell antigen receptor alpha): immunodeficiency 126, susceptibility to (OMIM:620931, 1/1)
- C4A (complement C4A (Chido/Rodgers blood group)): Behçet disease (ORPHA:117, occasional)
- MEFV (MEFV innate immunity regulator, pyrin): Behçet disease (ORPHA:117, occasional)
- TRIM44 (TRIM family member 44): Isolated aniridia (ORPHA:250923, frequent)
- MAB21L1 (mab-21 like 1): cerebellar, ocular, craniofacial, and genital syndrome (OMIM:618479); Cerebello-oculo-facio-genital syndrome (ORPHA:495875, frequent)
- IL23R (interleukin 23 receptor): Behçet disease (ORPHA:117, occasional)
- ZFX (zinc finger protein X-linked): intellectual developmental disorder, X-linked, syndromic 37 (OMIM:301118, 1/18)
- FGFR2 (fibroblast growth factor receptor 2): Lacrimoauriculodentodigital syndrome (ORPHA:2363, frequent)
- GJB2 (gap junction protein beta 2): KID syndrome (ORPHA:477, frequent); autosomal dominant keratitis-ichthyosis-hearing loss syndrome (OMIM:148210, 1/1)
- GSN (gelsolin): AGel amyloidosis (ORPHA:85448, very frequent)
- KLRC4 (killer cell lectin like receptor C4): Behçet disease (ORPHA:117, occasional)
- AEBP1 (AE binding protein 1): Classical-like Ehlers-Danlos syndrome type 2 (ORPHA:536532, occasional)
- LBR (lamin B receptor): Reynolds syndrome (ORPHA:779, frequent)
- ERCC2 (ERCC excision repair 2, TFIIH core complex helicase subunit): Trichothiodystrophy (ORPHA:33364, occasional); trichothiodystrophy 1, photosensitive (OMIM:601675, occasional); xeroderma pigmentosum group D (OMIM:278730, occasional)
- TLR4 (toll like receptor 4): Behçet disease (ORPHA:117, occasional)
- AARS1 (alanyl-tRNA synthetase 1): Trichothiodystrophy (ORPHA:33364, occasional)
- FOXC1 (forkhead box C1): Isolated aniridia (ORPHA:250923, frequent)
- UBAC2 (UBA domain containing 2): Behçet disease (ORPHA:117, occasional)
- RNF113A (ring finger protein 113A): Trichothiodystrophy (ORPHA:33364, occasional)
- RECQL (RecQ like helicase): RECON progeroid syndrome (OMIM:620370, 2/3)
- IL12A-AS1 (IL12A antisense RNA 1): Behçet disease (ORPHA:117, occasional)
- MPLKIP (M-phase specific PLK1 interacting protein): trichothiodystrophy 4, nonphotosensitive (OMIM:234050, occasional); Trichothiodystrophy (ORPHA:33364, occasional)
- NOD2 (nucleotide binding oligomerization domain containing 2): YAO SYNDROME (OMIM:617321, 9/22)
- SREBF1 (sterol regulatory element binding transcription factor 1): IFAP syndrome 2 (OMIM:619016, 1/12)
- ERCC6 (ERCC excision repair 6, chromatin remodeling factor): Cockayne syndrome type 3 (ORPHA:90324, very rare)
- TARS1 (threonyl-tRNA synthetase 1): Trichothiodystrophy (ORPHA:33364, occasional)
- ATP2A2 (ATPase sarcoplasmic/endoplasmic reticulum Ca2+ transporting 2): Darier disease (ORPHA:218, frequent)
- RNF125 (ring finger protein 125): Tenorio syndrome (OMIM:616260, 1/6)
- NLRP1 (NLR family pyrin domain containing 1): autoinflammation with arthritis and dyskeratosis (OMIM:617388, 1/3)
- FGF10 (fibroblast growth factor 10): Lacrimoauriculodentodigital syndrome (ORPHA:2363, frequent)
- IL10 (interleukin 10): Behçet disease (ORPHA:117, occasional)
- IFNGR1 (interferon gamma receptor 1): Behçet disease (ORPHA:117, occasional)
- TRAPPC11 (trafficking protein particle complex subunit 11): Triple A syndrome (ORPHA:869, occasional)
- HPD (4-hydroxyphenylpyruvate dioxygenase): Tyrosinemia type 3 (ORPHA:69723, occasional)
- MTTP (microsomal triglyceride transfer protein): Abetalipoproteinemia (ORPHA:14, very rare)
- FGFR3 (fibroblast growth factor receptor 3): Lacrimoauriculodentodigital syndrome (ORPHA:2363, frequent)
- AAAS (aladin WD repeat nucleoporin): Triple A syndrome (ORPHA:869, occasional)
- FBN1 (fibrillin 1): progeroid and marfanoid aspect-lipodystrophy syndrome (OMIM:616914, 1/1)
- CCR1 (C-C motif chemokine receptor 1): Behçet disease (ORPHA:117, occasional)
- IL12A (interleukin 12A): Behçet disease (ORPHA:117, occasional)
- GMPPA (GDP-mannose pyrophosphorylase A): Triple A syndrome (ORPHA:869, occasional)
- BTNL2 (butyrophilin like 2): Sarcoidosis (ORPHA:797, occasional)
- SCN9A (sodium voltage-gated channel alpha subunit 9): primary erythermalgia (OMIM:133020)
- GTF2E2 (general transcription factor IIE subunit 2): Trichothiodystrophy (ORPHA:33364, occasional)
- ERCC3 (ERCC excision repair 3, TFIIH core complex helicase subunit): Trichothiodystrophy (ORPHA:33364, occasional)
- DBR1 (debranching RNA lariats 1): Trichothiodystrophy (ORPHA:33364, occasional)
- LYZ (lysozyme): hereditary systemic amyloidosis 5 (OMIM:620658, 1/1)
- STAT4 (signal transducer and activator of transcription 4): Behçet disease (ORPHA:117, occasional)
- IARS2 (isoleucyl-tRNA synthetase 2, mitochondrial): cataract-growth hormone deficiency-sensory neuropathy-sensorineural hearing loss-skeletal dysplasia syndrome (OMIM:616007)
- ERAP1 (endoplasmic reticulum aminopeptidase 1): Behçet disease (ORPHA:117, occasional)
- PAX6 (paired box 6): Isolated aniridia (ORPHA:250923, frequent)
- COL17A1 (collagen type XVII alpha 1 chain): Epithelial recurrent erosion dystrophy (ORPHA:293381, occasional)
- GTF2H5 (general transcription factor IIH subunit 5): Trichothiodystrophy (ORPHA:33364, occasional)
- CARS1 (cysteinyl-tRNA synthetase 1): Trichothiodystrophy (ORPHA:33364, occasional)
- HLA-B (major histocompatibility complex, class I, B): Behçet disease (ORPHA:117, occasional)
- HLA-DRB1 (major histocompatibility complex, class II, DR beta 1): Sarcoidosis (ORPHA:797, occasional)
- GJB6 (gap junction protein beta 6): KID syndrome (ORPHA:477, frequent)
- ERCC8 (ERCC excision repair 8, CSA ubiquitin ligase complex subunit): Cockayne syndrome type 3 (ORPHA:90324, very rare)
- FAS (Fas cell surface death receptor): Behçet disease (ORPHA:117, occasional)
